microRNA set: androgen biosynthetic process
Species: Mus musculus
Database: miEAA, miRPathDB GO Biological process mature

microRNAs (12):
mmu-miR-135a-5p, mmu-miR-135b-5p, mmu-miR-23a-3p, mmu-miR-23b-3p, mmu-miR-34a-5p, mmu-miR-34c-5p, mmu-miR-449a-5p, mmu-miR-449b, mmu-miR-449c-5p, mmu-miR-511-5p, mmu-miR-532-5p, mmu-miR-582-5p
